TG(20:4(5Z,8Z,11Z,14Z)/20:4(8Z,11Z,14Z,17Z)/18:4(6Z,9Z,12Z,15Z))
Homo sapiens, Harmonizome dataset HMDB Metabolites of Enzymes

Link: http://www.hmdb.ca/metabolites/HMDB54292
Set type: metabolite
Association: protein-metabolite associations by manual literature curation
Measurement: association by literature curation

Genes (34):
CPT1B, PNLIP, LIPC, MOGAT1, APOC3, CETP, LIPA, CEL, DGAT1, APOA4, SLC27A1, APOE, APOA5, PNLIPRP1, LIPF, CD36, CPT1A, APOA1, PNPLA4, DGAT2, LPL, LIPG, P4HB, PNLIPRP2, CPT2,
CES1, MTTP, MOGAT2, APOB, LIPE, MOGAT3, PNPLA3, PLB1, MGLL
